# outer SZ in ventrolateral prefrontal cortex

Organism: Homo sapiens
Source: Harmonizome dataset Allen Brain Atlas Prenatal Human Brain Tissue Gene Expression Profiles
Set type: tissue
Association: gene-tissue associations by differential expression of gene across tissues
Measurement: gene expression by microarray

High expression (929):
MIEF1, KCTD6, SORBS2, BRD1, OTULIN, ZKSCAN1, CCDC93, CTBP2P4, KRI1, CBFA2T2, C1orf116, ITPRID1, FOXO3, MAML1, FRMD7, PLAGL2, XPO7, PPP2R3B, PTK7, MAP3K4, SPRED2, DUSP16, CTBP2, EPHB6, BMS1P20,
ADH4, ACVR2B, TRRAP, LINC01521, THOC2, IL20RB, GCN1, FHOD3, PHACTR4, CHD4, RBM10, KBTBD2, GNL1, SMARCAL1, C6orf89, TYK2, AKAIN1, CMTR1, DDAH2, CTNNA1, ARRB1, RAB8A, IGDCC3, SNORD22, PHKB,
SHB, PRKY, EML3, CTPS2, ZNF438, TENM4, MTMR12, DVL3, MYD88, SERINC2, KANSL1, TTC28, HELZ, ATAT1, PDGFC, MEX3A, SEC16A, CHRDL1, NXN, ZNF462, CELF2, NEUROG1, CDH4, LOC390705, AATF,
E2F3, POLDIP3, RAI2, WDFY2, LOC730101, ELOA, SNCAIP, CTBP2P5, LRP8, HNRNPAB, DENND6A, PCDHB5, ZNF768, CBL, TBC1D5, TMEM177, PABPN1, KLHL30, TANK, SOS1, DELEC1, TSTD2, STAT5B, NSD1, H2BC18,
DAPK2, TAF1, ZRSR2, PDE9A, NASP, ELAVL1, PDCD6IP, LSM14A, AKIRIN2, POGZ, SEPTIN9, KANSL3, BTF3P11, PHC2, DIDO1, HNRNPD, TDRP, EDF1, CICP26, SGCB, ROBO2, PHF8, PTK2, SMC1A, TMEM184B,
HEG1, HS3ST1, SZT2, RETSAT, FBLN1, LOC171391, MED1, ARNT, CHD3, CHMP1B, PRKD2, HLCS, RPS6, MBD6, VPS54, BEND3, NHLH1, EFS, GPBP1L1, UPF3A, CUX1, CUL1, LOC100129034, CNKSR3, STK17A,
PI4KAP2, FSIP2, SERPINE3, EXOSC10, SYNRG, AKT1S1, FKBP15, FYN, SEMA5B, SGF29, NSUN2, PSMD11, SRSF2, KPNB1, SFSWAP, SPECC1L, MTFR1, VANGL2, FTSJ3, ARHGEF2, NSMCE1, TKTL1, ACTN4, DELE1, ARHGEF19,
MGC70870, CCDC150, LYAR, MN1, MGC27345, MLLT3, UBE4B, HDAC3, SMARCD1, BLTP3B, ZBED1, NINL, HNRNPA1P33, COPA, USP39, TMEM260, WDR91, EIF2B1, UNC5D, SMAD4, SLCO1C1, LRRC55, GLIDR, PUS1, LRP5,
HKDC1, TTLL4, TMEM217, HCFC1, ZNF490, GUSBP2, APPL2, QNG1, CRTC3, SORL1, PPP1R17, KCNN3, HNRNPA1P12, NSRP1, PREX1, PRKX, CTTN, NET1, SELENOO, USP4, EZH2, MTMR1, PHB2, CLP1, NUMA1,
RDH13, TP53BP2, FUS, HDAC8, SCRN2, FANCF, SSRP1, CNOT2, CIRBP, STK38, CYP27A1, SOX4, RAB5B, ZNF22-AS1, CCL27, PLXNB2, ZBTB20-AS1, SPEN, XPNPEP3, ZFAND3, SOX11, PRR11, CDK5RAP3, TWNK, PEA15,
AFG2A, MYO3A, HPS4, HUNK, GCC1, MDK, PGRMC2, FOXP4, FANCA, FHDC1, HPS5, UNC45A, LMNB1, WDR20, SEMA4C, TMEM31, EIF3D, CERK, CAD, BROX, ABCB4, TRMT44, TMEM131, RHOJ, XRCC1,
SIPA1L2, GPR151, DOCK6, ACADS, PLK3, FIZ1, FLNB, SKIC2, DDX55, MAPKAPK2, ZBTB17, BCAS1, DCAF7, POLG, MEAK7, HMBOX1, SART1, DDX23, RASA3, CLMP, TOP1, ARHGEF10L, CLCC1, KCTD5, HMGB3P6,
ZC3H11A, ZNF69, TAB1, ZNF699, FCRL3, RACK1, CFLAR, FLJ33534, HARS2, MIA2, FNBP1, WWTR1-AS1, C6orf62, MAVS, CCNJ, SCAMP2, PROSER1, CSNK2B, DDX27, LRRC75B, GRIN2C, ASB1, CCER2, SPOUT1, TUBGCP3,
NCOR2, MYT1, RSPRY1, COG2, SDCBP, TRIM33, CCND2, PPFIBP2, LOC643441, PDE1C, MDN1, KLF3, RNPEP, ZFY, RFWD3, ZFYVE26, NOTCH3, ZNF217, PLXNA2, RBM42, PRPF19, RPP14, CREB1, ARID1A, ABHD16A,
DMC1, AQR, CTBP1-DT, CD151, DNAAF5, CD247, REEP4, RAF1, CPSF3, BAZ2A, DMRTB1, GTF3C2, CLDN8, NELFE, PRSS33, OCSTAMP, ILF3, PNN, CCDC77, DISP3, CCL8, ELK4, SPATA31H1, RRN3, F3,
TLK1, UBE2R2, SNX29, C1orf35, PSEN1, DUSP14, ARHGEF1, INPP5B, NDE1, ZNF804A, ZNF454, U2AF2, ADAMTS7, FBXL6, PPARA, CNNM3, UNC13B, TOE1, FGFR2, ORC2, C2orf68, KDM3B, HEPACAM, TAS2R4, PEX12,
CPT1A, YY1AP1, NRM, PUS10, TBX18, KLRB1, SF3B2, CHMP4A, CHST10, PCDHGB1, MBTPS1, INTS14, EHD3, NFE2L2, DHX8, MOXD1, ATP8B2, LOC286359, S1PR3, DENND4C, ACTN1, HMCES, ACTL6A, IK, CLIP3,
FBH1, KLF17P1, UMAD1, TRIP13, KLC1, PRPF38A, MMP14, BCL2L14, ACBD7, FOLH1, NFATC3, GSTM2P1, SIK2, FBXO11, HNRNPH1, FGFR1, HIP1, SEC23B, NACA2, TJP2, DHTKD1, HNRNPA1, HNRNPA2B1, PHRF1, NELFCD,
ERCC5, IST1, WDR5, HGF, TENT4A, RRP8, XRRA1, NEMP1, PRECSIT, MAP4K4, BRD9, UBXN7, SETD7, NAIP, ZNF251, FOXK2, COL20A1, RANBP1, ANTXR1, RLBP1, AS3MT, CDK5RAP2, HCLS1, RNF24, ALPK1,
ANAPC1, GTSE1, YJU2, ZSCAN5A, SULT1C2, GTF2I, HJURP, LCOR, MIER3, ZNF587, RGP1, ALDH7A1, PPM1G, MCM4, SVIL, KHDRBS1, EPB41L3, TRIM41, LIG1, CD82, GPR107, EVA1C, SHKBP1, PRDX1, GAS1,
G3BP1, MIR9-3HG, SIN3A, CORO1C, C7orf33, MEX3B, FAM107A, SRSF4, USP22, GADD45A, PCBP2, C18orf15, CCL19, GTF3C6, ZSCAN18, SLC25A43, HNRNPR, TNC, PLCG1, CEACAM22P, LINC00526, MAGEA9, MAN2C1, NCAPD3, C4orf46,
VRK3, GAR1, SFXN1, ELAPOR1, SAP30L, SMARCE1, LZTS2, EIF1P3, AK3, ZNF207, MMP13, PTPN4, IL7R, DCP1A, ZNF260, CCDC17, POU3F3, UGT8, PTX3, FBL, TMEM131L, PDPR, NME6, WSCD1, KIF7,
IDH2, BPHL, DHX9, UCP2, GCDH, APOM, PTGR1, RRP1B, CA12, DHX16, ZC3HAV1, ZBED5, CNOT12, RCOR2, LINC01001, RTL5, LTBP3, SPG7, FRG1, GOSR1, GNRHR2, HNRNPUL1, PRPF8, AMMECR1, SLC13A1,
NR1H2, EIF1B, GIT2, ACSBG1, TBC1D2, TMED6, ZNF100, LOC401777, WDR24, AKT2, SUPT3H, PPP2R1B, ZNF608, OS9, MRGBP, TTI2, ACTMAP, ARAF, KLHL34, DCAF1, PKD2, WDR62, BMPR1A, KIF22, RHOBTB3,
GOLGB1, GLI3, XRCC6, ERCC3, HEMK1, IP6K1, PGAP1, MED9, CCNL1, ATXN2L, HNRNPA1P35, RSBN1, CHRAC1, SUN2, HNRNPA3, HNRNPH3, UNG, VIRMA, CCNT2, MLN, ENC1, POU3F2, TRIM39, AK4, KCNB2,
TRAIP, UBN1, ZNF840P, LNX1, LAS1L, RAB27A, MDC1, THBS1, CKAP2L, RAD23B, BICD1, HNRNPA3P1, BTF3, PLK1, CASQ1, CTDSP2, ZNF234, CREBBP, NXF1, EMSY, WNT8B, MRM2, IGFBPL1, RGL2, SACK1D,
DNA2, FOLH1B, PRAG1, LINC00029, GID8, ANKRD52, AOAH, DDX39A, ZNF629, SNHG29, ZNF662, ZSCAN9, PARP16, PLAC9, DHRSX, NUTF2, CALML6, TTI1, CDK4, TRIR, CTAGE10P, ZC3H4, DPY19L1, LYN, CCDC127,
H3-3B, TTF2, URI1, PRC1, RALGAPA2, SPG21, IMPA2, PCDHB16, DBN1, SNX1, RUMY4, NF2, SLC44A2, CHTOP, KRABD2, FOXN4, BTN3A1, MCM7, OR2D3, FAF1, KCNMB3, CENPI, WBP2, TBC1D1, SHMT2,
LINC01000, RNF20, MAU2, CLK2, FRMD4A, ALDH18A1, LPCAT3, EIF2AK3, LAMA1, SYNE3, IER5, ARHGAP17, PLAT, CSF2RA, CD40, HNRNPK, TPD52L2, STON1-GTF2A1L, ISY1, LUC7L2, RNF144A, OGFOD3, CEP131, CPNE1, EP400,
EOMES, ERCC1, OR9Q2, ZNFX1, RAD17, LOC100133131, USP9X, TRIM63, SKA2, CLK3, MEPCE, KLF6, TCF3, ECE1, GDAP2, LIMD1, PTPRD, ADAM17, SERPING1, ST13P4, HSF2BP, HUWE1, TAS2R9, EHMT1, CCDC50,
SMARCC1, REPIN1, NOC2L, PRXL2A, CAPZB, ENO3, KCNE1, PRPF31, SART3, SLC33A1, MED16, SPATA6, PLPBP, NRG1, SELENON, WAC, CALCOCO1, LYPD6, MCL1, CD99, SPNS3, PAN2, GUSBP11, CYB5R5, SNORD14E,
RNPEPL1, SP4, IRF7, HNRNPF, SPIRE1, LOC148413, USP30, CHAF1B, LOC401098, SMURF2, MNX1, MXI1, STX1B, ZNF432, RBM22, AKR1C4, ACOX1, NUBP1, PARP1, ZNF180, FAM193A, PRELID3A, LOC442572, PAFAH1B1, EPC2,
AXDND1, LINC02249, CLEC2A, ANP32D, ANXA2P1, PLEKHO1, PSMC3IP, RBM17, YTHDF3, RNF103, TRIM28, SLX1A, VPS53, ADGRE2, TBX1, LOC100129917, UPF1, PKMYT1, BBS2, SEL1L3, FZD3, SHCBP1, GPATCH8, DCAF5, CCDC88C,
PHF21B, TINF2, ZNRF3, CHAMP1, PHF2, HP1BP3, AKR1D1, PHLDA1, MED6, IPO9, STAMBP, ORC1, BPI, PAXIP1, EGF, C14orf93, KIF20A, ZBTB3, GABARAP, BRCA2, RRM2, ADAMTS17, LOC81691, UBXN1, SCARB2,
NEDD4L, TICAM2, FAF2, ST13P18, GPATCH1, FES, H3C15, DVL2, TNPO1, CHST14, ZNF585A, MORC2, LOC400750, LRIT1, KHNYN, SLC22A23, TOP3B, ANGPTL2, GUCD1, OR2T2, ARHGEF40, FOXN3, TOB2P1, PARN, ASXL1,
ASZ1, NOM1, SCT, HDLBP, TMEM132D, EPSTI1, IRS1, HPDL, WDR59, ARSL, MAPK1IP1L, EIF3F, ANKLE2, TEP1, RPL3P2, CNOT4, METTL16, HNRNPA1L2, LOC440311, CDC14B, RASSF3, CDK11A, AGO2, RAI14, WASF2,
STARD9, ALYREF, DDX31, HADHA, GPKOW, PRR14, DCP1B, HMGB3P27, DTL, TEC, PHF13, NEUROG2, METTL25B, MAP3K14, MAGEF1, LOC100128361, DROSHA, CCDC159, PALMD, RNF135, KAT7, POLR3C, PCMTD2, EZR, APEX1,
DNTTIP1, INSM1, BACC1, GARIN2

Low expression (654):
KCNH4, ARMC9, DYNLT2B, UFSP1, LOC554207, STAR, MX2, ACHE, CRYBB3, MED7, LAGE3P1, DPRX, RETREG2, ADAMDEC1, CLCNKA, SLC66A3, LCE6A, CR2, ATP5MC1P5, DLK1, REG1B, NDUFB1, ABHD10, TMEM125, SP7,
PYY2, MESP2, NANOS1, COL27A1, TMEM72, PPCS, GPX2, CCDC163, C22orf15, CLEC12A, WFDC3, KRTAP10-12, NXNL1, LOC100289143, NAXD, JCHAIN, CHAC1, ENPP5, GJD3, CXCL5, CABP4, ZMYND15, TMEM231, TRIM72, MRPL52,
MAP9, MYADM, CBX3P2, RBPJL, SPEF1, LOC100288560, DIRAS3, ALPP, ANKRD33, TMEM200A, LDHAL6A, MUC4, AMIGO2, ARHGEF33, NLRP9, TRIM10, TRUB1, SLFN14, CCDC70, GAST, C1orf210, IGHG2, OPRL1, RHOD, GPR176,
CYP1A1, SRSF12, TSACC, ADARB2-AS1, RHOF, KLF14, SLC22A16, PRKCG, PRODH, CIMAP3, LINC01312, C7, CTRC, OR1J4, DRICH1, CYP2A13, NANOS2, KLK3, SERPINB2, MAFG-AS1, LCE3E, NTSR2, GOLGA6C, C1DP3, HBE1,
GAS8-AS1, HPGD, SLC23A3, TRIM64EP, PIWIL2, OPRM1, SEMG2, FZD9, LGALS8, EXOC3L2, COX7C, GCK, COXFA4, REV1, S1PR4, PXYLP1, CCDC85A, PIAS2, KRT28, LOC400553, NHERF2, TM6SF1, LOC100132319, PANX3, HES7,
APOA1, SLC5A2, RAB10, POLR1HASP, RGS13, UPK3B, NOS3, REEP6, LCE3B, AIRE, CDK5R2, OR10A6, OR7G2, KRTAP23-1, SLC27A3, GFRAL, TARM1, SHISA7, GLIS1, FRMPD3, SETDB2, TTLL8, HERC2P4, NPTXR, GBA3,
YBX2, SPRR2G, TMEM14EP, INHBC, LINC01126, PLA2G12B, IFT20, CACNG4, EFNB3, MYOG, PP14571, IFNL2, UNC5B-AS1, TGM7, RDH14, OR5V1, MARVELD3, OXT, PPP6R1, SIGLEC6, LINC01278, CADPS, NHLRC4, CDKL2, TSKS,
SDS, RSPO2, LENEP, GVINP1, PDE6G, CD8B, ANKRD22, BSND, BCAM, COX6A2, TMEM126A, FADS3, C2CD4A, HCRTR1, KLHDC7B, LOC100128843, MYEOV, CCL21, MRGPRD, SIRPB1, CIMAP1D, PSORS1C2, OXCT2, KRT76, CCDC178,
OSTN, OR51B5, TMEM239, STRC, MDH1, DIO3, TLDC2, NDUFAF4, TMEM191B, CDC42EP2, GHSR, OR4D2, NKX1-2, SPIN2B, GLT8D2, TBC1D28, ELK3, GRB7, BOLA3, PPIL6, RRH, MRPL40, OR8H2, SPIN2A, HRC,
MYBPC3, TMEM151B, PRRX2, EFR3A, FTCD, CUL2, ZFPM1, HOXD13, HINT1, IL21R, PCDHA8, TSC22D3, TAAR6, METTL5, HRH2, RALA, ENPP4, RNASE13, MED31, MBD3L3, LGALS7, NPY4R, CHURC1, ABCG8, PAX1,
RADIL, ACOT4, LINC00319, KRT81, ARHGAP27, SLC5A12, CLDN22, LOC100288911, FAM131A, GALNTL6, TUBA3C, LARGE2, LRCH4, CLUH, GPR157, PLA2G2E, GPR119, HGC6.3, TRIM51G, LOC100128164, PPP1R42, SSTR4, CCDC170, KGD4, NEK8,
BDKRB2, GPSM3, VSIG8, LINC00937, ATP5IF1, KCNIP4, UQCRQ, LOC646976, DEFB4A, MC5R, SULT1A2, F13A1, OR5L2, SUB1, SIMC1, ESRP2, CCDC181, CSHL1, TH, RTBDN, CACNA2D4, NUPR2, CDHR2, DRD2, CLC,
AANAT, UMOD, MSL3, FOXH1, ADRA1A, LRRIQ1, ATP5MK, CLEC11A, ESM1, LBX2-AS1, MBLAC2, ICAM4, KSR2, SLITRK5, OR3A3, STARD4, ECT2L, SCGB1A1, GLIS2, MUC2, COX7A2, ADM2, KATNB1, PCDH1, TBC1D3P5,
ERCC6L2-AS1, OR6M1, KRTAP2-1, STX17-AS1, ARMC10P1, KRT86, SLC45A2, GABRE, MRPS24, C11orf21, KRTAP2-3, MIF, FBXL17, AP4S1, SYNGR4, MCHR2, PPL, ASB15, CHST8, KLK14, EBI3, KRTAP11-1, TLCD4, TUBA8, DLAT,
ERO1A, MATN1-AS1, PCSK4, SRP19, GJB3, CFAP36, PANK3, TRPC6, KCNK5, ARL8B, CLDN3, NEU3, ZBBX, FCAMR, LOC644794, INSL3, RERG, OR52A1, CYP4F12, PNMA8B, COX7B, PSMG1, PFDN4, SPATA2L, EID1,
RNF207, BHLHA15, DUX4L3, SLC67A1-AS, BOK, SLAMF1, MADCAM1, OR4X1, PRR29, KRTAP5-7, MBLAC1, SOAT2, PABPC5, RXFP3, ACKR5, UNC5C, TXN, ZNF185, MLF1, CCN5, TMEM171, CDH16, TMPRSS6, CCNQP1, MAP7,
OLMALINC, CSMD3, GCM1, TCL1A, USP43, R3HDML, ABRAXAS2, AFAP1-AS1, NPW, OTOP2, SLC36A3, P2RY8, NAA20, SPRR2E, NUDT18, C5orf58, SSTR3, LOC100131943, ASB4, HTR1B, MESP1, TRIM29, TRIM49, CPXM2, DHDH,
SOSTDC1, GHRHR, LOC113230, URB1-DT, NAPSA, CDH9, ABCA5, GPA33, NPC1L1, DPY19L2P3, KCNT2, LOC613038, GABARAPL3, FAM90A27P, MARCO, KRT3, FBXL18, SLC5A1, IFIT5, AMELY, DNAJC25, SLC30A3, UQCC5, ALDH3A1, NUDT2,
PLBD2, LORICRIN, MLNR, HCG4, NPBWR2, CHST5, PTGIS, SLIRP, CFAP97, SLC5A10, CABP5, IKBKG, SLC7A4, TSPYL2, LNP1, P2RY10, CFAP61, HNF1A-AS1, ARPC3P3, PDE4C, STYX, PVRIG, LRRC74BNL, SLC19A3, DDO,
CDS2, LGALS7B, CHMP2B, MRGPRG-AS1, AQP7P1, NR5A2, NELL1, IGFBP3, LIAT1, TRIM61, TSPAN19, LINGO3, KCNK4, SCN4A, NPPB, GP9, FUT8-AS1, COX6C, JOSD2, S100A4, KLK6, OR3A2, CIBAR1P2, LOC439951, SLC25A51P1,
NTRK1, TGIF2LY, TCEAL8, NQO2, HSPH1, GIPC3, ACR, B3GAT1-DT, EOLA1-DT, GRIN2D, LOC441052, LINC01011, RBM41, NME3, CYP4Z1, MMP23A, P2RX3, DEFB118, ZBED10P, ARMC10, TSTD1, FAM229B, HTR7P1, OR2S2, RNASE2CP,
CLPS, SVIP, LOC729973, ST6GALNAC2, HAGHL, AK8, ALOXE3, MRTFB, C3orf80, ERAS, PARD6B, DND1, GDNF, CREG2, CFP, KCNJ5, WFDC12, DPP10, B3GALNT1, AQP10, IGSF9B, OGN, RLN3, ANKRD20A13P, PTS,
MOB4, ACP5, IRGM, SPATA31J1, DUSP22, UBFD1, LOC100131289, IRF8, DGCR5, PLAC4, KRTAP10-2, LOC440180, ZBTB7C-AS2, TPTE2P3, PLEKHA5, RAPSN, TMED8, PHLPP2, PYDC1, TXNDC17, FERRY3, SHISA9, SPOCK3, GHR, LOC392352,
UQCR11, TCL6, CLDN15, ARTN, HCN4, FAM86DP, GFOD2, SPRYD3, FAM161A, OR6C65, PI3, SLC35G4, CACNG3, S1PR2, LGALS8-AS1, MRPS28, RIMS4, BMP5, SPDEF, SLC5A11, SMG1P1, COA8, CCNQ, DNAAF3, GNB3,
NCOA7, HMX1, SAXO2, ITIH4, CISD1, MRPS33, PRSS2, GABRA3, CHRD, DNAJB14, ATP2B3, DHX34, LINC00839, LMAN1L, TAFA2, VCY, GXYLT2, CNRIP1, FUT2, MUC6, ADAMTSL5, KCNG2, TEDAR, GRM1, SLC5A5,
CTSE, UQCRFS1, TTC22, LGR5, PAPPA, SMARCA1, LINC00482, RTN4RL2, N4BP3, PRSS58, KDM7A-DT, RPH3AL, RHCE, DCST2, RPUSD1, B4GALT6, CLUL1, SMTNL1, C1D, EBPL, NCR3, LOC729887, LPA, OR6C2, PTGES2-DT,
SCGB1C1, DACH2, KRTAP12-1, OR2C1
